# FLO1 (flocculin FLO1)

Organism: Saccharomyces cerevisiae
Source: TFLink, small-scale evidence

Targets (8):
- FLO11 (Flo11p): array technology,array technology/partial DNA sequence identification by hybridization,chromatin immunoprecipitation array,fluorescence microscopy,northern blot,proximity labelling technology,quantitative reverse transcription pcr,reverse transcription pcr,tag visualisation by enzyme assay [Yeastract]; PMID 25873380, 19087208, 15466424, 10515942, 25009170, 19805129 and 12 more
- SKS1 (putative serine/threonine protein kinase SKS1): chromatin immunoprecipitation array,reverse transcription pcr [Yeastract]; PMID 16449570, 24603354, 24170807
- AQY2 (Aqy2p): chromatin immunoprecipitation array,tag visualisation by enzyme assay [Yeastract]; PMID 16449570, 24170807, 19889095
- MSB2 (Msb2p): quantitative reverse transcription pcr [Yeastract]; PMID 24170807, 20333241
- FLO10 (Flo10p): northern blot [Yeastract]; PMID 24170807, 15016375
- FLO1 (flocculin FLO1): array technology,array technology/partial DNA sequence identification by hybridization,chromatin immunoprecipitation array,northern blot,reverse transcription pcr,tag visualisation by enzyme assay [Yeastract]; PMID 25873380, 19087208, 23268448, 10591965, 16568252, 24170807 and 3 more
- CUP9 (Cup9p): chromatin immunoprecipitation array,fluorescence technology [Yeastract]; PMID 16449570, 25009286, 24170807
- ERG11 (sterol 14-demethylase): chromatin immunoprecipitation array,tag visualisation by enzyme assay [Yeastract]; PMID 16449570, 24170807, 26448198
